Organism: Mus musculus
Source: MSigDB 2026.2.Mm, Mammalian Phenotype Ontology

Members (82):
- Fam209 (family with sequence similarity 209)
- Tent5d (terminal nucleotidyltransferase 5D)
- Ppp1cc (protein phosphatase 1 catalytic subunit gamma)
- Actrt3 (actin related protein T3)
- Cep78 (centrosomal protein 78)
- Fsip1 (fibrous sheath-interacting protein 1)
- Katnb1 (katanin p80 (WD40-containing) subunit B 1)
- Taf4b (TATA-box binding protein associated factor 4b)
- Rfx2 (regulatory factor X, 2 (influences HLA class II expression))
- Styx (serine/threonine/tyrosine interaction protein)
- Tysnd1 (trypsin domain containing 1)
- Tmf1 (TATA element modulatory factor 1)
- Slc9a8 (solute carrier family 9 (sodium/hydrogen exchanger), member 8)
- Csnk2a2 (casein kinase 2, alpha prime polypeptide)
- Golga2 (golgin A2)
- Ggnbp2 (gametogenetin binding protein 2)
- Cstf2t (cleavage stimulation factor, 3' pre-RNA subunit 2, tau)
- Brwd1 (bromodomain and WD repeat domain containing 1)
- Brdt (bromodomain, testis-specific)
- 1700052I22Rik (RIKEN cDNA 1700052I22 gene)
- Kmt2e (lysine (K)-specific methyltransferase 2E)
- Sun5 (Sad1 and UNC84 domain containing 5)
- Tdrd5 (tudor domain containing 5)
- Golga3 (golgin A3)
- Dcaf17 (DDB1 and CUL4 associated factor 17)
- Spaca1 (sperm acrosome associated 1)
- Cadm1 (cell adhesion molecule 1)
- Sun3 (Sad1 and UNC84 domain containing 3)
- Fads2 (fatty acid desaturase 2)
- Sec23ip (Sec23 interacting protein)
- Acrbp (proacrosin binding protein)
- Pfn3 (profilin 3)
- Tbc1d20 (TBC1 domain family, member 20)
- Vps54 (VPS54 GARP complex subunit)
- Cetn1 (centrin 1)
- AU040320 (expressed sequence AU040320)
- Brd7 (bromodomain containing 7)
- Sirt1 (sirtuin 1)
- Ica1l (islet cell autoantigen 1-like)
- Ccdc157 (coiled-coil domain containing 157)
- Osbp2 (oxysterol binding protein 2)
- Ssh2 (slingshot protein phosphatase 2)
- Ing2 (inhibitor of growth family, member 2)
- Agfg1 (ArfGAP with FG repeats 1)
- Gopc (golgi associated PDZ and coiled-coil motif containing)
- Pla2g3 (phospholipase A2, group III)
- Gmcl1 (germ cell-less, spermatogenesis associated 1)
- Vps13b (vacuolar protein sorting 13B)
- Smap2 (small ArfGAP 2)
- Tex50 (testis expressed 50)
- Kdm3a (lysine (K)-specific demethylase 3A)
- Spem2 (SPEM family member 2)
- Pfn4 (profilin family, member 4)
- Dpy19l2 (dpy-19 like 2)
- Cyp19a1 (cytochrome P450, family 19, subfamily a, polypeptide 1)
- Setx (senataxin)
- Actl9 (actin-like 9)
- Ccdc136 (coiled-coil domain containing 136)
- Dnah17 (dynein, axonemal, heavy chain 17)
- Galnt3 (polypeptide N-acetylgalactosaminyltransferase 3)
- Gba2 (glucosidase beta 2)
- Spast (spastin)
- Dpcd (deleted in primary ciliary dyskinesia)
- M1ap (meiosis 1 associated protein)
- Ct55 (cancer/testis antigen 55)
- Ssmem1 (serine-rich single-pass membrane protein 1)
- Dcun1d1 (defective in cullin neddylation 1 domain containing 1)
- Pick1 (protein interacting with C kinase 1)
- Pcsk4 (proprotein convertase subtilisin/kexin type 4)
- Jam3 (junction adhesion molecule 3)
- Kcnj6 (potassium inwardly-rectifying channel, subfamily J, member 6)
- Akap9 (A kinase anchor protein 9)
- Ccdc87 (coiled-coil domain containing 87)
- Cfap65 (cilia and flagella associated protein 65)
- Septin12 (septin 12)
- Pdcl2 (phosducin-like 2)
- Zpbp (zona pellucida binding protein)
- Pms2 (PMS1 homolog2, mismatch repair system component)
- Tmc7 (transmembrane channel-like gene family 7)
- Sox30 (SRY (sex determining region Y)-box 30)
- Spag4 (sperm associated antigen 4)
- Mfsd14a

Gene list: MP_ABNORMAL_ACROSOME_ASSEMBLY
any anomaly in the formation of the acrosome from the spermatid Golgi
Exact source: MP:0031354
